# butyrate metabolic process (GO:0019605)

Organism: Homo sapiens
Source: miEAA, GO Annotations indirect mature

microRNAs (2):
- hsa-miR-335-5p
- hsa-miR-7-5p
